Organism: Mus musculus
Source: miEAA, GO Annotations indirect mature

microRNAs (3):
mmu-miR-488-3p mmu-miR-743a-3p mmu-miR-743b-3p

microRNA set: formylglycine-generating oxidase activity (GO:0120147)
